Organism: Homo sapiens
Source: DSigDB
Evidence: text mining of abstracts

Genes named with it (23):
- ADCY8 (adenylate cyclase 8): PMID 22094061, 23270994, 22415212, 23839776, 23876898, 23159385
- ATP8A2 (ATPase phospholipid transporting 8A2): PMID 20036716, 21108952, 20600663, 20042732, 22206629, 21918183
- CSF2RA (colony stimulating factor 2 receptor subunit alpha): PMID 22108549, 21073954, 22235229, 23270994, 22131386, 20672326
- DNMT1 (DNA methyltransferase 1): PMID 20461057, 20857407, 20805574, 20130208, 23222271
- EDN1 (endothelin 1): PMID 22094061, 22260985, 21603596, 23646960, 23646960, 20493185
- GCK (glucokinase): PMID 23071269, 20805574, 21236249, 20130208, 23222271
- HBB (hemoglobin subunit beta): PMID 24118969, 24501743, 25014533, 24511395, 20388521
- HK1 (hexokinase 1): PMID 21486782, 20857407, 24533129, 23977150, 24077947, 24596399
- IKZF1 (IKAROS family zinc finger 1): PMID 20083732, 24562621, 23082064, 20460121, 22131374, 23818203
- ISYNA1 (inositol-3-phosphate synthase 1): PMID 22359652, 22201994, 21445535, 23227095, 21364929, 21410460
- KCNB1 (potassium voltage-gated channel subfamily B member 1): PMID 20857407, 21300054, 21236249, 23222271, 20643768
- KCND3 (potassium voltage-gated channel subfamily D member 3): PMID 23532596, 24596399, 23222271, 23171706, 23082064
- MTOR (mechanistic target of rapamycin kinase): PMID 22381887, 22583495, 23122153, 22375822, 22164763, 24054277
- PRDX2 (peroxiredoxin 2): PMID 19931239, 21793338, 23069757, 19961834, 22884625, 21094224
- RHO (rhodopsin): PMID 21042287, 21094224, 22135213, 19958791, 21350393, 19684012
- ROCK1 (Rho associated coiled-coil containing protein kinase 1): PMID 24400167, 19729958, 22609784, 22609784, 23056567
- SLC22A1 (solute carrier family 22 member 1): PMID 21437911, 21437911, 21242797, 23892056, 20601443, 23532667
- SLC22A2 (solute carrier family 22 member 2): PMID 21242797, 20601443, 22573376, 23034939, 22072731, 20053795
- SLC22A4 (solute carrier family 22 member 4): PMID 20601551, 23221006, 23221006, 24098999, 23892056, 21045919
- SLC22A5 (solute carrier family 22 member 5): PMID 23892056, 21045919, 21606177, 22265910, 19684012
- SLC25A20 (solute carrier family 25 member 20): PMID 21296050, 21676499, 21486782, 24228390, 21793338, 20953056
- SLC47A1 (solute carrier family 47 member 1): PMID 20065018, 22510868, 22072731, 22072731, 20053795
- SLC7A1 (solute carrier family 7 member 1): PMID 23140676, 20955211, 23983317, 21598426, 20445155, 20610863

Compound: Tetraethylammonium hydroxide
